Organism: Homo sapiens
Source: Gene Ontology annotations
Aspect: cellular component
Evidence codes: IDA direct assay; IEA electronic annotation; IPI physical interaction; TAS traceable author statement

Genes annotated directly (3):
- APAF1 (apoptotic peptidase activating factor 1): part of, IPI PMID:10206961; TAS PMID:18309324; IDA PMID:21827945; IEA
- CASP9 (caspase 9): part of, IPI PMID:10206961; IDA PMID:21827945
- CYCS (cytochrome c, somatic): part of, IPI PMID:10206961

GO term: apoptosome
A multisubunit protein complex involved in the signaling phase of the apoptotic process. In mammals it is typically composed of seven Apaf-1 subunits bound to cytochrome c and caspase-9. A similar complex to promote apoptosis is formed from homologous gene products in other eukaryotic organisms.
Identifier: GO:0043293
Parent terms: is a protein-containing complex; part of cytosol
